# Peroxiredoxins (PRDX)

Organism: Homo sapiens
Source: HGNC gene groups

Peroxiredoxins (Prxs, EC 1.11.1.15 ) are a ubiquitous family of antioxidant enzymes that also control cytokine -induced peroxide levels and thereby mediate signal transduction in mammalian cells. The physiological importance of peroxiredoxins is illustrated by their relative abundance (one of the most abundant proteins in erythrocytes after hemoglobin is peroxiredoxin 2).

Members (6):
- PRDX1 (peroxiredoxin 1)
- PRDX2 (peroxiredoxin 2)
- PRDX3 (peroxiredoxin 3)
- PRDX4 (peroxiredoxin 4)
- PRDX5 (peroxiredoxin 5)
- PRDX6 (peroxiredoxin 6)

Identifier: HGNC group 953
